Gene set: WP_MITOCHONDRIAL_BETA_OXIDATION
Species: Homo sapiens
Database: MSigDB 2026.2.Hs, WikiPathways
Description: Mitochondrial beta oxidation
Exact source: WP5241

Members (9):
ACSL3, EHHADH, ECHS1, DECR1, ACAA2, ECI1, ACADSB, ACADL, HSD17B10
